GABA-A receptor activity
Mus musculus, Gene Ontology annotations

Combining with the amino acid gamma-aminobutyric acid (GABA, 4-aminobutyrate) to initiate a change in cell activity. GABA-A receptors function as chloride channels.

Identifier: GO:0004890
Synonyms: ionotropic GABA receptor activity
Parent terms: is a GABA receptor activity
Aspect: molecular function
Evidence codes: IBA biological aspect of ancestor; IDA direct assay; IEA electronic annotation; IMP mutant phenotype; ISO sequence orthology; ISS sequence or structural similarity; NAS non-traceable author statement

Genes annotated directly (19):
- Gabrg2 (gamma-aminobutyric acid type A receptor, subunit gamma 2): enables, IDA PMID:12574411; IMP PMID:18281286; IEA; ISO
- Gabra6 (gamma-aminobutyric acid type A receptor subunit alpha 6): contributes to, IBA; ISO | enables, IEA
- Gabra5 (gamma-aminobutyric acid type A receptor subunit alpha 5): enables, IMP PMID:14993607; IEA; ISS; ISO
- Gabrg1 (gamma-aminobutyric acid type A receptor subunit gamma 1): contributes to, IBA | enables, IEA; ISO
- Gabrb2 (gamma-aminobutyric acid type A receptor subunit beta 2): enables, IEA; ISS; IBA; ISO
- Gabrp (gamma-aminobutyric acid type A receptor subunit pi): contributes to, ISO; IEA | enables, IEA; ISS; IBA; ISO
- Gabrg3 (gamma-aminobutyric acid type A receptor, subunit gamma 3): contributes to, IBA | enables, IEA; ISS; ISO
- Gabra1 (gamma-aminobutyric acid type A receptor subunit alpha 1): contributes to, IBA | enables, IEA; ISS; ISO
- Gabrb3 (GABRB3, gamma-aminobutyric acid type A receptor subunit beta 3): enables, IMP PMID:29086765; IMP PMID:9108119; IEA; ISS; 3 more
- Gabrd (gamma-aminobutyric acid (GABA) A receptor, subunit delta): enables, IEA; IBA; ISO
- Gabrr2 (gamma-aminobutyric acid type A receptor subunit rho 2): enables, IMP PMID:12019334; IEA; ISS; IBA; 1 more
- Gabrr3 (gamma-aminobutyric acid type A receptor subunit rho 3): enables, ISO; IEA
- Gabrq (gamma-aminobutyric acid type A receptor subunit theta): enables, IEA; ISS; IBA; ISO; 1 more
- Gabra3 (gamma-aminobutyric acid type A receptor subunit alpha 3): contributes to, IBA | enables, IEA; ISS; ISO
- Gabrb1 (gamma-aminobutyric acid type A receptor subunit beta 1): enables, IEA; ISS; IBA; ISO
- Gabra2 (gamma-aminobutyric acid type A receptor subunit alpha 2): contributes to, IBA | enables, IEA
- Gabre (gamma-aminobutyric acid (GABA) A receptor, subunit epsilon): contributes to, IBA | enables, IEA; ISO; ISS PMID:10804200
- Gabrr1 (gamma-aminobutyric acid type A receptor subunit rho 1): enables, IEA; ISS; IBA; ISO
- Gabra4 (gamma-aminobutyric acid type A receptor subunit alpha 4): contributes to, IBA | enables, IEA

Complexes and other annotated entities (3):
- GABA-A receptor, alpha4-beta2-delta: enables, ISS
- GABA-A receptor, alpha6-beta2-delta: enables, NAS PMID:34417930
- GABA-A receptor, alpha6-beta3-gamma2: enables, NAS PMID:34417930
